# misfolded protein binding

Organism: Rattus norvegicus
Source: Gene Ontology annotations
Aspect: molecular function
Evidence codes: IBA biological aspect of ancestor; IDA direct assay; IEA electronic annotation; ISO sequence orthology; ISS sequence or structural similarity

Binding to a misfolded protein.

Genes annotated directly (10):
- Clul1 (clusterin like 1): enables, IBA
- Hspa1b (heat shock protein family A (Hsp70) member 1B): enables, ISO
- Sdf2l1 (stromal cell-derived factor 2-like 1): enables, IDA PMID:23444373; IEA; ISO
- Tmem67 (transmembrane protein 67): enables, IDA PMID:19815549
- Clu (clusterin): enables, ISS; IBA; ISO
- Hspa5 (heat shock protein family A (Hsp70) member 5): enables, IDA PMID:23444373; IEA; ISO
- Eif2ak3 (eukaryotic translation initiation factor 2 alpha kinase 3): enables, ISS; IEA; ISO
- Hdac6 (histone deacetylase 6): enables, ISO
- Dnajb11 (DnaJ heat shock protein family (Hsp40) member B11): enables, IBA; IEA; ISO
- Hspa1a (heat shock protein family A (Hsp70) member 1A): enables, ISO

Genes annotated directly: enables, IEA; ISO (5):
- Tor1a (torsin family 1, member A)
- Lonrf2 (LON peptidase N-terminal domain and ring finger 2)
- Stub1 (STIP1 homology and U-box containing protein 1)
- Edem1 (ER degradation enhancing alpha-mannosidase like protein 1)
- Sdf2 (stromal cell derived factor 2)

Genes annotated directly: enables, IBA; ISO (4):
- Dnajc10 (DnaJ heat shock protein family (Hsp40) member C10)
- Dnajb9 (DnaJ heat shock protein family (Hsp40) member B9)
- Bag6 (BAG cochaperone 6)
- Dnajc3 (DnaJ heat shock protein family (Hsp40) member C3)

Identifier: GO:0051787
Parent terms: is a protein binding
